Organism: Homo sapiens
Source: miEAA, miRPathDB WikiPathways mature

microRNAs (104):
hsa-miR-28-5p, hsa-miR-24-3p, hsa-miR-641, hsa-miR-208b-3p, hsa-miR-135a-5p, hsa-miR-3617-5p, hsa-miR-6765-5p, hsa-miR-6778-5p, hsa-miR-429, hsa-miR-212-3p, hsa-miR-34a-3p, hsa-miR-1284, hsa-miR-323a-3p, hsa-miR-125b-5p, hsa-miR-208a-3p, hsa-miR-196b-5p, hsa-miR-203a-3p, hsa-miR-10b-5p, hsa-miR-181a-5p, hsa-miR-202-3p, hsa-miR-3169, hsa-miR-195-3p, hsa-miR-92a-1-5p, hsa-miR-654-3p, hsa-miR-26a-5p,
hsa-miR-34c-5p, hsa-miR-622, hsa-miR-30a-5p, hsa-miR-185-5p, hsa-miR-4465, hsa-miR-376c-3p, hsa-miR-1185-2-3p, hsa-miR-18a-5p, hsa-miR-16-2-3p, hsa-miR-184, hsa-miR-323a-5p, hsa-miR-4531, hsa-miR-221-3p, hsa-miR-448, hsa-miR-3663-3p, hsa-miR-34a-5p, hsa-miR-499a-5p, hsa-miR-106a-5p, hsa-miR-4418, hsa-miR-370-3p, hsa-miR-1225-3p, hsa-miR-33b-5p, hsa-let-7g-5p, hsa-miR-151a-5p, hsa-miR-200c-3p,
hsa-miR-6802-5p, hsa-miR-494-3p, hsa-miR-6815-5p, hsa-miR-17-5p, hsa-let-7d-5p, hsa-miR-300, hsa-let-7a-5p, hsa-miR-92a-2-5p, hsa-miR-145-5p, hsa-miR-4682, hsa-miR-492, hsa-miR-222-3p, hsa-miR-4677-3p, hsa-miR-1537-5p, hsa-miR-663a, hsa-miR-98-5p, hsa-miR-34b-5p, hsa-miR-6502-3p, hsa-miR-605-5p, hsa-miR-29c-3p, hsa-miR-4289, hsa-miR-125a-5p, hsa-miR-29b-3p, hsa-miR-708-5p, hsa-miR-572,
hsa-miR-148a-3p, hsa-miR-6865-5p, hsa-miR-509-5p, hsa-miR-449a, hsa-miR-451a, hsa-miR-5008-5p, hsa-miR-20a-5p, hsa-miR-509-3-5p, hsa-miR-6887-5p, hsa-miR-504-5p, hsa-let-7f-2-3p, hsa-miR-4718, hsa-miR-1233-5p, hsa-miR-4999-5p, hsa-miR-6825-5p, hsa-miR-1228-5p, hsa-miR-6074, hsa-miR-1297, hsa-miR-6795-5p, hsa-let-7c-5p, hsa-miR-223-3p, hsa-miR-143-3p, hsa-miR-365a-3p, hsa-miR-29a-3p, hsa-miR-200b-3p,
hsa-miR-206, hsa-miR-4697-3p, hsa-let-7i-5p, hsa-miR-1185-1-3p

microRNA set: TP53 Network
